Organism: Mus musculus
Source: Rat Genome Database disease ontology annotations
Evidence codes: IEP expression pattern; ISO sequence orthology

Genes annotated directly (3):
- Abca4 (ATP-binding cassette, sub-family A member 4): ISO from ClinVar PMID:10090887
- Fgfr1 (fibroblast growth factor receptor 1): IEP PMID:22199241
- Elovl4 (ELOVL fatty acid elongase 4): ISO from CTD; ISO from OMIM; ISO from ClinVar PMID:15557430

Disease: Stargardt disease 3
A stargardt disease that is characterized by macular pigmentary changes and yellow flecks and macular retinal pigment epithelium defects and has material basis in heterozygous mutation in the ELOVL4 gene on chromosome 6q14.
Identifier: DOID:0061238
Synonyms: Macular dystrophy, autosomal dominant, chromosome 6-linked,; Macular dystrophy with flecks, type 3; Stargardt-Like Macular Dystrophy, Autosomal Dominant; STGD3
Parent terms: is a Stargardt disease
